Organism: Homo sapiens
Source: miEAA, GO Annotations indirect mature

microRNAs (33):
hsa-miR-17-5p, hsa-miR-519c-3p, hsa-miR-616-3p, hsa-miR-519b-3p, hsa-miR-519a-3p, hsa-miR-378a-3p, hsa-miR-149-5p, hsa-miR-1324, hsa-miR-5696, hsa-miR-422a, hsa-miR-378i, hsa-miR-378b, hsa-miR-1-3p, hsa-miR-34a-5p, hsa-miR-26b-5p, hsa-miR-4775, hsa-miR-6869-5p, hsa-miR-106b-5p, hsa-miR-4795-5p, hsa-miR-573, hsa-miR-378d, hsa-miR-8081, hsa-miR-378h, hsa-miR-3616-5p, hsa-miR-4638-3p,
hsa-let-7b-5p, hsa-miR-378c, hsa-miR-4729, hsa-miR-378e, hsa-miR-513b-3p, hsa-miR-615-3p, hsa-miR-378f, hsa-miR-298

microRNA set: dCTP catabolic process (GO:0006253)
